Organism: Homo sapiens
Source: Human Phenotype Ontology gene annotations

Genes with this phenotype in their diseases (1):
- NPR2 (natriuretic peptide receptor 2): acromesomelic dysplasia 1, Maroteaux type (OMIM:602875)

Phenotype: Redundant skin on fingers
Loose and sagging skin of the fingers.
Identifier: HP:0007516
Synonyms: Extra skin on fingers
Parent terms: is a Redundant skin
